benign familial infantile seizures 2
Mus musculus, Alliance of Genome Resources disease annotations

A benign familial infantile epilepsy that is characterized by afebrile partial complex or generalized tonic-clonic seizures occurring between 3 and 12 months of age with a good response to medication and no neurologic sequelae and that has material basis in mutation in the PRRT2 gene on chromosome 16p11.

Identifier: DOID:0081115
Synonyms: Benign Familial Infantile Convulsions 2; BFIC2; BFIS2
Parent terms: is a autosomal dominant disease; is a benign familial infantile epilepsy
Evidence codes: IEA electronic annotation

Associated genes (1):
- Prrt2 (proline-rich transmembrane protein 2): implicated via orthology, IEA based on PRRT2 (Hsa)
